# spermatogenic failure 10

Organism: Mus musculus
Source: Alliance of Genome Resources disease annotations
Evidence codes: IEA electronic annotation

A spermatogenic failure that is characterized by defects in the annulus or the ring-like structure located at the distal end of the flagellar midpiece the autosomal dominant inheritance of that has material basis in mutation in the SEPT12 gene on chromosome 16p13.

Associated genes (1):
- Septin12 (septin 12): implicated via orthology, IEA based on SEPTIN12 (Hsa)

Identifier: DOID:0070178
Synonyms: spermatogenic failure with defective sperm annulus; SPGF10
Parent terms: is a autosomal dominant disease; is a spermatogenic failure
